GO term: mitochondrial transmembrane transport
Species: Canis lupus familiaris
Database: Gene Ontology annotations
Description: The process in which a solute is transported from one side of a membrane to the other into, out of or within a mitochondrion.
Identifier: GO:1990542
Parent terms: is a mitochondrial transport; is a transmembrane transport
Child terms with annotated genes: carnitine shuttle (1); import into the mitochondrion (31); export from the mitochondrion (1); mitochondrial L-ornithine transmembrane transport (3)
Aspect: biological process
Evidence codes: IBA biological aspect of ancestor; IEA electronic annotation; ISS sequence or structural similarity

Genes annotated directly (3):
- SFXN4 (sideroflexin 4): involved in, IBA; IEA
- UCP1 (uncoupling protein 1): involved in, IEA; ISS; IBA
- UCP2 (uncoupling protein 2): involved in, IBA; IEA; ISS

Genes annotated directly: involved in, IEA (7):
- A0A8I3NQG0
- SFXN1 (sideroflexin 1)
- SFXN2 (sideroflexin 2)
- SFXN3 (sideroflexin 3)
- SFXN5 (sideroflexin 5)
- SLC25A39 (solute carrier family 25 member 39)
- SLC25A40 (solute carrier family 25 member 40)

Genes annotated directly: involved in, IBA (4):
A0A8I3NLF3, LOC102152873, UCP3, VDAC3

Further genes annotated to more specific terms (33):
A0A8I3S5W1, MPC2, DNAJC15, ROMO1, A0A8I3MH63, TOMM40, LOC100855486, TOMM20L, TOMM40L, HSP90AA1, SLC25A29, TOMM7, SLC25A2, SLC25A15, TIMM23, GRPEL1, ABCB10, TIMM50, LOC102152446, TIMM44, TOMM22, TIMM21, DNLZ, SLC25A38, TIMM17A,
A0A8I3SCM9, TOMM70, TOMM34, TOMM20, DNAJC19, A0A8I3P345, MPC1, CPT1B
